PMC4419418-13104 2015 1136 MOESM3 ESM.xls-CommReg Up In dwarf-entites-Alias
Homo sapiens, Enrichr library Rummagene signatures

Study: PMC4419418
Set type: gene sets mined from supplementary tables of open-access papers
Resource: https://rummagene.com/

Labelled up (913):
AURKA, PSMF1, NFATC4, RXRA, IFI35, TNFRSF10A, MAP2K3, CDH3, CARM1, MPDZ, XKR8, TIMP1, A2M, ZFPM1, MELK, TNFSF12, INS, GADD45A, EPHB4, RELB, CCL4L1, TYK2, SRSF4, IL17A, LMNA,
CKLF, HPR, ZNF205, ABLIM3, MAPK8, IL2, USP12, DPP4, YPEL2, TICAM1, TNFRSF10B, NAGK, MMP9, LCK, PRSS22, PCSK5, PRKAG2, DYNLT1, PLA2G10, CTSB, SUMO2, HTR2C, TBCE, CD80, CD40LG,
MICB, TRIM3, SLC45A1, FER, ERBB3, CDH2, RNASE3, SPP1, RAN, BBS2, BPTF, FOXQ1, ZDHHC16, PPP3CB, JOSD2, UCP1, ILK, TLR1, MDM2, MET, CTNNBIP1, WNT4, RETN, MADCAM1, TP73,
GDF6, DRD2, LHX3, KPNA2, CDKN2A, GRK5, XDH, NKX2-5, CSPG5, CSF1, SRC, MAPK9, MYF6, SOD2, ADAR, GNAI1, DNMT1, MSX2, QKI, ACVRL1, HIPK2, CCL2, ZCCHC7, PITX1, IFNA5,
ALB, CSF3, IFNA6, MAPK3, EBF2, H3C14, TLR9, FGF2, PPFIBP2, GTF2I, CYTH2, GPR174, ITGA2B, POLR2F, TBX1, RHOA, H3C13, NR5A2, CD2BP2, ZSCAN2, RANGAP1, FXYD1, GMFB, CD70, FRZB,
ZNF593, CCL21, RUNX2, BCL2, CNTF, COP1, HSPA14, PAK1, SLC23A1, FGF7, IL10, SREBF2, CRYGS, HNF1A, B4GALT6, BCR, NR4A1, IL15, PTPRF, BRAF, RPS6KA5, CCL8, DTYMK, ABLIM1, REG1B,
CCL4, CXCL2, PTAFR, ESR2, PTK2, MAP2K1, EBF1, E2F3, HTR2A, XPO1, JDP2, ERCC3, PPP1R3A, FN3KRP, PLK1, IFNG, PDGFRB, CHEK1, VAV1, TK2, ZNF335, CYP19A1, FOXA2, DAP, DVL1,
PPARA, SH3KBP1, CCL11, SNAI1, CCN2, ADM2, KAT2A, RALGDS, ELF1, ZMYM2, VTA1, CCNE1, POU4F1, XBP1, HPSE, GNAO1, CD86, IGFBP4, DKK1, RUVBL2, EGR1, LARGE2, TBX21, LGALS3, TRAF6,
IGFBP3, CDC20, IFNA17, ADAP1, CYP2A13, CCKBR, RPE65, SLC29A1, CDH26, TSHR, SPN, GRIP1, CNR1, CAMK2G, SUN1, CCN1, CD22, YBX1, MAP2K7, FH, GRK4, POR, MAP3K4, SREBF1, NFATC3,
TPSAB1, TRPM7, FKBP10, STAC, SCN2A, TTLL5, PRKD1, KLF6, NFATC1, ATP11C, IGSF8, PHB1, FAIM, PSEN2, FKBP1C, IL18BP, EPHB2, IRF2, LGMN, F2, PML, PRKCI, CD2, TEAD1, SPPL2B,
KLF1, FASLG, MAP3K3, IL1A, SPEN, CCND1, TIRAP, NET1, TGFB3, PLCG1, CD247, HK1, ASPSCR1, HSPB2, GHRH, HEMK1, CTSD, IGF1R, BMP2, NRDC, DOK1, UBE2NL, ZNF263, NRG1, RLBP1,
SUMO3, TRA2B, FABP6, NPR1, CD44, PRPF18, RAF1, DDIT3, IL24, TBP, PPARD, SYNE2, PRTN3, AXIN1, PTPN2, STAT2, CDK1, DNAJC4, RNASE2, LRRC4C, EDAR, TFEB, THPO, TNFRSF8, TNFRSF10D,
SCFD1, TEC, NR3C2, SELL, BCL2L1, EGFR, IL16, CSPG4, IL3, ADAP2, CBL, DCC, B3GALT2, NGF, MAP3K2, GRK2, C8orf44-SGK3, CTSW, APLN, CHUK, IFNA4, ETV4, ARHGEF1, VTN, AKAP12,
GNRH1, RBP3, CCL3L1, CDK6, CCR2, GLI1, IFNA10, MKNK1, E2F2, DEFB1, RELA, MTX1, H3C15, SMAD4, KLF4, KCNQ1, MAP2K4, SMARCA4, HMOX1, IFNB1, BIRC6, F10, LPAR1, KDR, CCT4,
THRA, PHEX, IGFBP2, DVL1P1, BMPR2, TBC1D10A, UBE2N, CREB3, CREB1, ZNF281, TNFSF12-TNFSF13, SNW1, PTK6, BET1, PRKCQ, USF1, NTS, IFNA1, AKT2, IL7, GHRL, CACNA1A, GAL, PHYHIP, AMPH,
BCO1, KIT, PF4V1, LRG1, H3C2, PHIP, CXCR1, TRIP11, ATF1, CDK2, HMGA1, WNT5A, FGF1, MAP2K2, GPI, EEFSEC, CORO1C, RPS6KA6, MAP3K1, EPHA1, CYCS, TGFBR2, UPF3B, RPS12, CDH17,
NPPB, CD81, ITGB1, GPR173, UBAP1, JUN, S100B, SST, DDC, CP, STX16, MAP4K1, SOX2, MYCN, ICAM2, TLR5, RCC1, SEMA3D, MOGS, ITGAM, NFX1, FOSL2, PPARGC1A, IFNA8, NOVA1,
TPTEP2-CSNK1E, RAD17, CDK4, ERCC1, MPL, SLCO2A1, REG1A, TRDN, PRDM1, KAT2B, AGTR2, PTPN1, CCN4, PTEN, TNFRSF1A, PRPSAP1, NUMBL, MR1, RAD1, ATF7, KIF5C, SGK3, TNFRSF10C, IFNA7, OS9,
GNAQ, FURIN, AGRN, MAPK7, ENPP3, TLR3, EIF2AK2, CEBPA, ADIPOQ, NOS3, TROAP, HIF1A, CNTN6, CSNK1D, ADORA3, ABCB1, TLE5, HSPE1, TXNDC17, P4HTM, CDC25A, CCR5, CCL17, IL4, PDZD11,
KRT6B, CDH1, GNB5, BRWD1, DDX21, LCP2, ADAM17, DES, TBXA2R, CDS1, MT-CO2, MYOG, CDKN2D, ELANE, TNFSF13B, CXCR3, PIAS4, ZEB1, TPSB2, THBS1, SIRPA, PPARG, CAST, CMKLR1, CCL19,
SP110, CCL4L2, SEMA3A, NECTIN1, USF2, LIPE, IKBKB, CMA1, USH1G, HAGH, CFTR, ADORA2A, PTPRJ, P2RX1, ENTPD2, TRAC, FBN1, FKBP1A, BMPR1A, CTNNB1, TM9SF3, MAPK13, SHOC2, DHX35, TGFA,
SIRT1, MIF, CDC42, BTRC, SHH, HGF, SLC5A5, PDE2A, CYP2A6, B2M, CASP9, MOK, IGFBP5, IRF8, PAX5, IRS1, LEF1, DLEC1, FGFR1, TEAD3, TXK, NHERF1, DEXI, INPPL1, MAP3K11,
CCL3, SLC6A20, MRPL39, CBFB, LSM1, WDR41, CNP, MEN1, CASP3, SLC34A1, SOST, CCL5, ARRB2, IFNA2, GATB, P2RX7, IL11, PRL, VIP, HBD, H2AX, HBB, NAA80, TNFSF4, HNF4A,
REL, TBL1X, PRNP, DNASE1, MMP3, PUM3, FLT1, CXCL3, CLIP3, DESI2, IFNA13, HEXA, CHD4, POLR2C, ABCC4, PDGFB, AURKB, PPIL2, RPS6KB1, NFKBIA, KRAS, CTSG, ADAMTS2, MAP1B, SLC44A1,
EPHX1, CXCR4, SHC1, ITGB2, CD1D, MAP2K6, CASP8, FOXO1, NUP205, LTA, NPY, SOX9, ACHE, NFKB1, STAP1, DERL2, MAPK11, TFAP2A, TAOK1, TRAF7, IGF1, TLR2, TEK, TRERF1, LTF,
ACE, SRPK1, PDX1, CXCL11, HSPD1, UNC5A, RAX, CELF1, TCF4, PAX3, CAMK4, GBF1, SSR1, AHCY, FN1, LPL, ARHGEF7, PHACTR3, ST3GAL3, FDX1, NOTCH1, PSMD5, GAPDH, FEN1, TREH,
MCOLN1, RNASE4, CYP2A7, DNMT3B, IRF1, AMIGO2, C7, DCN, LRPAP1, SMC2, TGFBR1, CCL13, KLRC4-KLRK1, MEF2A, BTF3, CXCL1, R3HDM2, HP, VDR, ARL6, BMP7, RUVBL1, TCF3, BUB1B, MYB,
RB1, VIPR2, KRT6C, TUBA1A, ARFGAP1, CA13, DUSP4, GATA3, JMJD6, MBL2, CIITA, ASIP, EDN1, VCAM1, EPHA4, CNKSR2, MSTN, TNF, AGT, ADAM10, TMOD3, MED26, PRKCG, CISH, ZBTB2,
EPB41L5, STAT6, CDX2, PRKCA, GUCY2F, MAGED1, DUSP1, MPP2, CSNK1E, MYBL2, FUT1, KIF17, BAG5, LOXL4, PIK3R1, NFKBID, KMT2A, ATF5, RHOB, CXCL12, BCL6, OPRK1, LYN, SMAD3, PAK2,
KLRK1, NR0B2, HOMER1, FUT4, TRPC6, NR1H3, ACVR2A, NOTCH3, RUNX3, IL6ST, TRIM17, GJB2, ZC3H7A, IFNA21, KMT2C, CYP2E1, PRLR, NR5A1, AR, LATS1, GRP, GCFC2, BCKDHA, TTN, HMGB1,
VEGFA, TAF5, CCL3L3, IL18, PODXL, TRA, TLR4, VAMP3, NCAM1, FCER2, MRAP, MTOR, VHL, TUBGCP5, PRKCB, MDGA2, ZNF143, NOP14, CD4, LRRFIP1, LEPR, OAS1, CD28, PCK2, SNRPA,
STAG1, RAB5A, SPR, PF4, KRT6A, NBN, CCNE2, APBB1, NTN1, ITIH2, IL21, POC1B, IL17RA, ADAM19, RAC1, SLK, LACTB, CD8A, TNFRSF13C, ADORA1, CBS, INPP5D, EBF3, PKIB, FOXN3,
NPM1, UCHL1, MAP3K5, HBEGF, TBL1Y, SMPD1, EP300, CARTPT, HMGA2, L3MBTL3, WT1, FHOD1, MYH11, PRKCZ, ETS1, CASP7, SALL1, OSR1, TUBG1, NGFR, IFNA16, MMP7, CREM, ELAVL2, ERCC2,
PLEKHO1, ESRRA, CDK7, MAPK8IP1, CHRNE, PRKCE, WNT9A, GYS1, HSP90AA4P, SGK1, LITAF, RUNX1, ATF2, TAC1, ELF3, SFTPD, RBPJ, NRF1, OXT, WNT10B, NR1I2, GATA2, DMPK, ADRB1, OPRL1,
ANXA1, SEC13, TIAL1, ZDHHC7, MMP14, NR2F1, POU4F2, SIK1, NRG3, CD200, PNOC, HHAT, MLLT3, TTR, CD27, MICA, GALNT7, PSAP, MSC, GPRC5B, SUMO1, ZBTB33, CDIPT, AATF, CDK9,
CCL18, BCL3, PPP2R3B, CSF2, ARMCX1, IL6R, SELE, ETHE1, IFNA14, FSHR, IRAK1, CBLB, UBTF, CEBPD, TF, SMAD2, CD72, HSP90AA1, RHBDL2, PLEKHA2, BMP4, ARRB1, EGF, DRD1, NCK1,
PNMT, IL1B, IGFBP1, TNFSF10, PIN1, FLNA, CR2, IKBKE, SPRY2, BRCA1, IHH, MIP, STAT3
